E2F5 (E2F transcription factor 5)
Homo sapiens, TFLink, small- and large-scale evidence

Targets (1496):
AAMP, AARS1, ABCA5, ABHD5, ABRAXAS2, ACACA, ACAD8, ACAD9, ACADVL, ACBD5, ACOX2, ACP2, ACP6, ACRBP, ACSF3, ACSL6, ACSM4, ACTG1, ACTL6B, ACTN4, ACTR1A, ACVR1B, ADAM9, ADAT1, ADAT2,
ADAT3, ADCY9, ADCYAP1, ADD1, ADGRB3, ADGRG3, ADNP, ADO, ADORA3, ADSS2, AFDN, AFG2B, AFMID, AGFG2, AGO4, AGPS, AHCTF1, AHCYL2, AHI1, AHSA1, AHSA2P, AIDA, AIRIM, AKIRIN2, AKR1E2,
AKT2, ALB, ALDH5A1, ALDOA, ALG10, ALG6, ALKBH8, AMIGO1, AMMECR1, ANKMY1, ANKRD11, ANKRD12, ANKRD45, ANKS6, ANKZF1, ANO7, ANP32E, ANXA5, AP2A2, AP2M1, AP2S1, AP4M1, APAF1, APBA3, APBB1,
APLF, APOC2, APOLD1, ARAP1, ARHGAP11B, ARHGAP25, ARHGAP5, ARHGDIA, ARHGEF12, ARHGEF2, ARHGEF39, ARID4A, ARMH3, ARMH4, ARPC2, ARPP19, ARRDC3, ARV1, ASAP3, ASF1B, ASPH, ASXL1, ATAD2, ATAD5, ATE1,
ATF7IP2, ATG4B, ATG9A, ATP13A1, ATP13A2, ATP2A3, ATP2B1, ATP5F1D, ATP5MF, ATP5MF-PTCD1, ATP6AP1L, ATP7A, ATXN7L3, AUNIP, AUP1, AURKB, AXDND1, AZU1, B4GALT2, B4GALT3, BABAM1, BABAM2, BAG6, BANP, BARHL1,
BCAS2, BDH2, BICDL1, BIN1, BIRC5, BLM, BLOC1S4, BMAL1, BOD1, BORA, BRCA1, BRCA2, BRD3, BRD4, BRD9, BROX, BSG, BTBD1, BTBD19, BTBD3, BTNL9, BTRC, BUB1B, BUB3, C11orf21,
C12orf43, C16orf95, C18orf54, C19orf38, C19orf44, C19orf53, C19orf81, C1orf159, C1orf174, C21orf58, C2CD2L, C2orf69, C3orf86P, C5orf34, C8orf44, CA1, CA12, CABIN1, CACNA1A, CACNG7, CACTIN, CALB1, CALCOCO1, CALM1, CALM2,
CALM3, CALR3, CAMKK2, CAMKMT, CANT1, CAPG, CAPN15, CARD8, CARMIL2, CATSPERE, CBFA2T3, CBLN1, CBX6, CBX7, CCAR1, CCAR2, CCDC124, CCDC126, CCDC136, CCDC137, CCDC146, CCDC159, CCDC163, CCDC174, CCDC18,
CCDC191, CCDC25, CCDC71, CCDC88A, CCDC88B, CCDC90B, CCHCR1, CCNA2, CCNB2, CCNG2, CCP110, CCZ1B, CD22, CDC23, CDC25C, CDC40, CDC45, CDCA2, CDCA3, CDCA4, CDCA5, CDCA7, CDCA8, CDH23, CDHR2,
CDK1, CDK11A, CDK12, CDK5, CDK5RAP1, CDK5RAP2, CDKL5, CDKN3, CDYL, CECR2, CELF6, CENPA, CENPF, CENPL, CENPO, CENPS, CENPS-CORT, CENPT, CENPU, CENPV, CENPW, CEP128, CEP135, CEP170, CEP290,
CEP295, CEP57, CEP89, CFAP107, CFAP161, CFAP20, CFAP206, CFAP95, CFAP99, CFL1, CHAF1A, CHAMP1, CHAT, CHCHD2, CHCHD3, CHCHD6, CHD4, CHD7, CHEK1, CHEK2, CHFR, CHIC2, CHMP4B, CHPT1, CHRNB1,
CHST10, CIAO2A, CKAP5, CLDND1, CLEC16A, CLIC1, CLINT1, CLN3, CLP1, CLPB, CLPX, CLSTN1, CLTC, CMIP, CMSS1, CMTM3, CNOT1, CNPY2, CNTD1, COA3, COL4A2, COMMD3, COMMD3-BMI1, COPS7B, CORO7,
COX15, COX20, COX7B, COX7C, COXFA4, CP, CPAP, CPEB2, CPED1, CPLX2, CPLX3, CPNE2, CPXM1, CPXM2, CRADD, CRAMP1, CRTC2, CSGALNACT2, CSNK1E, CSNK2A1, CSNK2B, CSTF3, CTBP1, CTCF, CTDP1,
CTNNA2, CTTN, CTTNBP2, CTU1, CUTC, CWC22, CXXC1, CYB561D2, CYB5D1, CYB5R4, DAO, DAPK2, DARS2, DAXX, DAZAP1, DBF4B, DCAKD, DCK, DDIAS, DDIT4, DDX23, DDX55, DEDD, DENND1A, DENND5B,
DEPDC1, DEPDC1B, DESI1, DESI2, DFFA, DGCR8, DHRS13, DHRS3, DHRSX, DHX40, DHX8, DIAPH1, DIAPH3, DIP2A, DLGAP4, DLGAP5, DMXL2, DNAJA3, DNAJB2, DNAJC17, DNAL1, DOLPP1, DOT1L, DPYSL2, DRAM2,
DSTYK, DTNB, DTWD1, DUS1L, DUSP14, DUSP28, DUT, DVL2, DYNC1I2, DYNC2I2, DYNLT4, E2F1, E2F2, E2F3, EDC3, EEF1A1, EEF2K, EFNA3, EHD1, EIF2S3, EIF3F, EIF4H, ELF4, ELOC, EMC3,
EME1, EML6, EMSY, ENOX2, ENY2, EOGT, EPB41, EPC1, EPC2, ERAL1, ERP44, ERVK3-1, ESPL1, EXO1, EXOC6, EXOSC2, EXOSC9, EZH2, F2RL3, FAAP24, FADS2, FAM110A, FAM111A, FAM117A, FAM168A,
FAM168B, FAM178B, FAM193A, FAM222A, FAM227B, FAM237A, FAM53C, FANCB, FANCC, FANCD2, FANCI, FARSA, FASN, FASTKD1, FBF1, FBLL1, FBRSL1, FBXL16, FBXL19, FBXL20, FBXL5, FBXO15, FBXO31, FBXO38, FBXO46,
FBXO48, FBXO5, FBXW11, FCHSD2, FCSK, FEM1A, FEN1, FEZ1, FGF7, FGFR1, FGGY, FHL2, FLYWCH1, FMC1, FN3K, FNBP1, FOSL2, FOXA3, FOXM1, FPR1, FRMD1, FSHR, FTL, FTO, FUZ,
FYCO1, FZD3, GAB2, GALM, GAREM2, GATA1, GATB, GBA1, GCHFR, GCSAML, GDAP1, GDE1, GDF15, GEMIN8, GEN1, GFER, GFUS, GHITM, GINS2, GLRA1, GLUD1, GMEB2, GNA13, GNB1, GNB4,
GNG4, GP6, GPANK1, GPAT4, GPBP1L1, GPR158, GPR19, GPR6, GPRIN1, GPT2, GRAMD4, GRHL1, GRK3, GRK4, GRM1, GRM7, GSK3A, GSPT1, GTF2H2C, GTF2H4, GTF2I, GTF2IRD1, GTPBP2, GUCD1, GVQW3,
GYPB, GYPE, H2AC11, H2AC7, H2AX, H2BC11, H2BC13, H2BC4, H3C1, H4C1, HACD2, HASPIN, HAUS8, HCFC1, HCLS1, HDAC5, HDAC6, HDGF, HECTD2, HEMGN, HEPH, HERC1, HIF1A, HIKESHI, HINT3,
HM13, HMBOX1, HMBS, HMG20A, HMGB1, HMGB2, HMGB3, HMGN2, HMX3, HNRNPA2B1, HNRNPD, HNRNPF, HNRNPU, HOOK3, HP1BP3, HPN, HROB, HSCB, HSD11B1L, HSF2BP, HSPA9, HSPB6, HSPD1, HSPE1, HSPE1-MOB4,
HTR1A, HTR5A, HTRA2, IFI27, IFITM3, IFRD1, IFRD2, IFT140, IFT80, IGF1R, IKBIP, IKZF2, IKZF3, IL18RAP, IL1R1, IL23A, IMP4, IMPACT, ING3, INHA, INHBE, INTS1, INTS7, INTS9, INVS,
IPO13, IPO8, IQGAP3, IRF2BP2, ITGAE, ITPR1, IZUMO1, JADE1, JOSD2, KAT14, KAT6A, KAT7, KBTBD2, KBTBD6, KBTBD7, KCNAB1, KCNB1, KCNC3, KCNH6, KCNH7, KCNK1, KCNK12, KCNMB2, KCNS2, KCTD20,
KCTD9, KDM7A, KHDC4, KHK, KIAA0232, KIAA1143, KIAA1586, KIF15, KIF18B, KIF20B, KIF22, KIF2C, KLF13, KLHL32, KMT2B, KMT2E, KNSTRN, KPNA1, KPNA3, KRABD2, KRR1, LAMTOR2, LARP4B, LARP7, LARS1,
LASP1, LCORL, LEMD2, LEPROTL1, LGALSL, LHFPL4, LHFPL5, LHX3, LIFR, LIG1, LIN28A, LIN54, LIN9, LLGL1, LMNB1, LMNB2, LONRF1, LOXL2, LPIN2, LPXN, LRFN4, LRP12, LRRC20, LRRC61, LRRC71,
LSM10, LTAP1, LUC7L, LUC7L2, LYL1, LYN, LYSMD1, LZTR1, MACC1, MAD1L1, MAD2L1BP, MADCAM1, MAGOHB, MAK16, MAMSTR, MAN2A2, MANEAL, MAP1LC3B, MAP3K7, MAPK8IP2, MAPT, MARCHF2, MARCHF4, MARS1, MASP2,
MAST1, MASTL, MAT2A, MAU2, MAX, MAZ, MBTPS2, MCM2, MCM3, MCM4, MCM5, MCM6, MCM7, MCRIP2, MDH1, MDM2, MED15, MED25, MEF2C, MEGF11, MELK, MEPCE, METTL15, METTL26, METTL2A,
METTL3, METTL4, MFAP1, MFAP3L, MGAT5, MGME1, MICALL1, MIDEAS, MIER1, MIF4GD, MINDY2, MIS18A, MIS18BP1, MITF, MKI67, MKKS, MLLT6, MMACHC, MND1, MNS1, MOB4, MOSPD2, MPDU1, MPI, MPND,
MRFAP1L1, MRGBP, MRPL27, MRPL46, MRPL50, MRPL52, MRPL54, MRPS11, MRPS25, MSANTD3, MSH5, MT1G, MTF2, MTFR2, MTHFD2, MTMR4, MUS81, MYB, MYC, MYCL, MYO18B, MYO6, MYO9B, MZT1, NAB2,
NADK2, NAGLU, NAPEPLD, NBPF12, NCAPG2, NCAPH, NCKAP1L, NCOA5, NDC80, NDUFAB1, NEDD4, NEIL3, NEK6, NELFA, NELFCD, NEMP1, NENF, NEU1, NEUROD4, NF2, NFASC, NFE2, NFE2L2, NFKBIB, NFXL1,
NINJ2, NKAIN1, NMRK1, NMT1, NNMT, NOLC1, NOP14, NOP53, NOP58, NOS3, NOSIP, NOXO1, NPAS4, NPEPPS, NPPB, NPRL2, NPRL3, NR1H3, NR3C1, NR4A2, NR4A3, NRDE2, NSD1, NSD2, NSMAF,
NSUN5, NTAN1, NTHL1, NUCB1, NUDCD1, NUDT13, NUDT2, NUF2, NUMA1, NUP153, NUP37, NUP54, NUTF2, NYAP2, OAZ1, OBSL1, ODAD3, ODR4, OGDHL, OPLAH, ORC6, ORMDL3, OSBP2, OSTF1, OTUD7A,
P2RX1, P4HB, P4HTM, PABIR3, PACS2, PAFAH2, PAN2, PANK4, PARD6G, PARPBP, PATZ1, PBK, PCBD2, PCBP1, PCED1B, PCID2, PCK1, PCLAF, PCM1, PCNT, PCSK1, PCSK6, PDCD10, PDE3B, PDE4C,
PDE6D, PDIK1L, PDS5A, PDS5B, PEAK1, PEMT, PET117, PEX26, PEX3, PGM2L1, PGP, PHB1, PHF12, PHF13, PHF21A, PHLPP1, PI16, PIAS1, PIGL, PIK3AP1, PIM1, PIPOX, PKD1L2, PKN1, PLAAT4,
PLAAT5, PLEKHA5, PLEKHF2, PLK1, PLPPR3, PLSCR2, PLXNA3, PNISR, PNKD, PNPLA6, PODXL2, POGLUT1, POLE, POLE2, POLE4, POLR1G, POLR3A, PPCDC, PPFIA4, PPID, PPIH, PPM1A, PPM1E, PPOX, PPP1R12B,
PPP1R12C, PPP1R15A, PPP2R3B, PPP5D1P, PPP6R1, PPRC1, PRCP, PREPL, PRKAB1, PRKCA, PRKCE, PRKCSH, PRKD1, PRKD3, PRKDC, PRMT3, PRMT7, PROKR1, PROSER2, PRPF31, PRR14, PRR5, PRRG2, PSMA1, PSMB5,
PSMC5, PTAR1, PTBP1, PTBP3, PTCD1, PTCD3, PTDSS2, PTMA, PTMS, PTP4A3, PTPRN2, PTRHD1, PXMP2, PXN, PXT1, QRICH1, QTRT1, QTRT2, RAB29, RAB30, RAB34, RAB39A, RAB42, RAB6A, RAB7A,
RABAC1, RABEP1, RABGAP1L, RACGAP1, RAD51, RAD51B, RAD54L, RALBP1, RALGDS, RANBP1, RANBP10, RANGAP1, RBBP4, RBBP5, RBKS, RBL1, RBM28, RBM6, RBMX, RBSN, RC3H2, RCCD1, RCN3, RCSD1, REN,
REPIN1, RERE, REXO1, REXO2, RFC3, RFC4, RFWD3, RFX1, RGS5, RHNO1, RHOA, RHOBTB3, RIC8B, RIN3, RMDN3, RMND5B, RNF10, RNF121, RNF130, RNF144A, RNF167, RNF170, RNF187, RNF213, RNF227,
RPF1, RPGRIP1L, RPH3AL, RPIA, RPL13A, RPL23A, RPL27, RPP40, RPS13, RPS20, RPS23, RPS27, RPS6KB2, RRAS, RRM1, RRM2, RRP1B, RTEL1, RTEL1-TNFRSF6B, RTKN2, RTN4, RUFY1, RUNX1T1, RXRA, RYBP,
RYK, S100Z, SACK1A, SAMD9L, SAP30, SARDH, SASS6, SAT1, SAV1, SAXO5, SBK1, SCAF1, SCAMP4, SCAMP5, SCG2, SCG3, SCGN, SCMH1, SCNM1, SCRIB, SCRT1, SCYL3, SDCCAG8, SDE2, SDK1,
SEC14L1, SEC24C, SEC61A1, SEL1L, SELPLG, SERBP1, SERPINE1, SERPINI1, SETMAR, SEZ6, SFT2D2, SGK3, SGO1, SGPL1, SH2D6, SH3BP5L, SH3GL1, SH3GLB1, SHCBP1, SHLD1, SHLD2, SIAH1, SIGLECL1, SIK3, SIPA1L3,
SIRT2, SKA1, SKIL, SLBP, SLC12A8, SLC14A1, SLC17A6, SLC17A7, SLC25A11, SLC25A12, SLC25A19, SLC25A22, SLC25A37, SLC35A1, SLC35F2, SLC38A1, SLC39A3, SLC44A1, SLC45A4, SLC48A1, SLC4A2, SLC6A19, SLC6A6, SLC7A6OS, SLC7A7,
SLC8B1, SLK, SLX4IP, SLX9, SMARCA4, SMARCAL1, SMC4, SMC6, SMCR8, SMIM13, SMIM30, SMPD3, SMUG1, SMURF1, SNAPC3, SNIP1, SNRPD3, SNX1, SNX10, SNX12, SNX16, SNX19, SNX5, SORBS1, SOX12,
SOX6, SPAST, SPC24, SPC25, SPCS2, SPCS3, SPG11, SPINK4, SPIRE2, SPTAN1, SPTBN4, SRCIN1, SRP19, SRRM2, SRRM3, SRSF1, SRSF4, SSBP4, SSH1, ST18, ST20, ST3GAL2, ST7, STAG1, STAP2,
STARD10, STARD6, STARD7, STAT1, STAT3, STAT5B, STAU1, STC2, STIL, STING1, STK25, STK40, STMN1, STMN3, STN1, STON2, STRADB, STRIP1, STXBP3, SUFU, SUGP1, SULT4A1, SUMO2, SUMO3, SVOP,
SYCE2, SYMPK, SYN1, SYNCRIP, SYNGR1, SYNGR4, SYNJ1, SYP, SYT14, SYT3, SZRD1, TACC1, TAL1, TARBP1, TBC1D17, TBC1D31, TBC1D4, TBC1D8B, TBL1X, TBX6, TCEA2, TCEANC2, TCERG1, TCF19, TCF4,
TCIRG1, TCP11L1, TCP11L2, TCTA, TEDC2, TEX14, TFAP2A, TFAP4, TFDP1, TFEB, TGFBR3, THAP1, THAP12, THAP4, THRAP3, THUMPD2, THYN1, TIAL1, TIMM21, TIMM22, TK1, TK2, TKT, TLCD3B, TLE5,
TM2D2, TM9SF4, TMBIM1, TMED1, TMED10, TMED5, TMED9, TMEM11, TMEM115, TMEM131, TMEM145, TMEM14B, TMEM150A, TMEM160, TMEM164, TMEM179, TMEM181, TMEM187, TMEM201, TMEM245, TMEM258, TMEM268, TMEM33, TMEM39A, TMEM59,
TMEM69, TMEM70, TMIGD3, TMTC3, TNFRSF19, TNRC6B, TOMM40L, TOP2A, TOP3A, TOP3B, TOR1A, TOR2A, TP53, TP53BP2, TPGS1, TPH2, TPRA1, TPRKB, TPX2, TRA2B, TRAK2, TRAPPC3, TRIB3, TRIM29, TRIM67,
TRIP13, TRIR, TRMT13, TRMT2A, TRPC7, TRPM7, TSC2, TSC22D1, TSLIG1, TSNAXIP1, TSPAN7, TSSK3, TTBK1, TTC13, TTC33, TTC9B, TTLL11, TTLL4, TUBA4A, TUBGCP3, TULP2, TULP3, TXLNA, TXN2, TXNDC15,
TYW2, UBA5, UBA6, UBAC1, UBE2E2, UBE2E3, UBE2F, UBE2F-SCLY, UBE2G2, UBE2L3, UBE2O, UBE2Q1, UBE2Q2, UBE2S, UBE2T, UBE3C, UBL4A, UBQLN4, UBR2, UBR3, UBTF, UBXN2A, UBXN2B, UBXN4, UCK1,
UCKL1, UFD1, UGCG, UNC13A, UNG, UNK, UPF1, UQCR10, UQCRH, USF1, USF2, USP20, USP28, USP3, USP31, USP39, USP4, USP48, USP5, USP6NL, UTP11, VAC14, VAPA, VARS2, VCL,
VCPIP1, VDAC2, VGF, VHL, VILL, VIPAS39, VKORC1, VMA22, VMP1, VOPP1, VPS26C, VPS29, VPS35, VPS35L, VPS50, VRK1, VRK3, VTI1B, VTN, WASF1, WBP2, WDPCP, WDR13, WDR46, WDR76,
WDR87, WEE1, WNK1, WRAP53, WSB1, WWP1, XPO6, XRCC3, XRRA1, XYLT2, YEATS2, YIF1B, YJU2, YME1L1, YPEL1, YPEL4, YWHAG, ZAR1L, ZBED1, ZBED11, ZBED6, ZBTB11, ZBTB12, ZBTB14, ZBTB46,
ZC3H11A, ZC3H7A, ZC3H7B, ZCCHC7, ZDHHC14, ZFP37, ZFP91, ZFP91-CNTF, ZFPL1, ZFPM2, ZFX, ZFYVE1, ZFYVE19, ZFYVE21, ZFYVE28, ZGRF1, ZHX1, ZHX1-C8orf76, ZMAT5, ZMYND8, ZNF10, ZNF133, ZNF155, ZNF175, ZNF181,
ZNF185, ZNF189, ZNF217, ZNF225, ZNF235, ZNF236, ZNF239, ZNF268, ZNF280C, ZNF280D, ZNF32, ZNF331, ZNF337, ZNF350, ZNF354A, ZNF367, ZNF37A, ZNF41, ZNF420, ZNF436, ZNF444, ZNF45, ZNF451, ZNF473, ZNF484,
ZNF524, ZNF573, ZNF585A, ZNF589, ZNF605, ZNF614, ZNF615, ZNF644, ZNF649, ZNF687, ZNF778, ZNF785, ZNF821, ZNF830, ZNF84, ZSCAN22, ZSCAN31, ZSWIM9, ZW10, ZWINT, ZYG11A
